Compound: INDANTADOL
Species: Homo sapiens
Database: DGIdb

Targets (9):
- MAOA (monoamine oxidase A): inhibitor; ChEMBL, TdgClinicalTrial
- GRIN2C (glutamate ionotropic receptor NMDA type subunit 2C): inhibitor; ChEMBL, TdgClinicalTrial
- MAOB (monoamine oxidase B): TdgClinicalTrial
- GRIN3B (glutamate ionotropic receptor NMDA type subunit 3B): inhibitor; ChEMBL, TdgClinicalTrial
- GRIN2D (glutamate ionotropic receptor NMDA type subunit 2D): inhibitor; ChEMBL, TdgClinicalTrial
- GRIN2B (glutamate ionotropic receptor NMDA type subunit 2B): inhibitor; ChEMBL, TdgClinicalTrial
- GRIN1 (glutamate ionotropic receptor NMDA type subunit 1): inhibitor; ChEMBL, TdgClinicalTrial
- GRIN3A (glutamate ionotropic receptor NMDA type subunit 3A): inhibitor; ChEMBL, TdgClinicalTrial
- GRIN2A (glutamate ionotropic receptor NMDA type subunit 2A): inhibitor; ChEMBL, TdgClinicalTrial
